TG(14:0/16:1(9Z)/20:3n6)
Homo sapiens, Harmonizome dataset HMDB Metabolites of Enzymes

Link: http://www.hmdb.ca/metabolites/HMDB42319
Set type: metabolite
Association: protein-metabolite associations by manual literature curation
Measurement: association by literature curation

Genes (34):
- MOGAT2 (monoacylglycerol O-acyltransferase 2)
- CETP (cholesteryl ester transfer protein)
- LIPC (lipase C, hepatic type)
- PNPLA3 (patatin like domain 3, 1-acylglycerol-3-phosphate O-acyltransferase)
- CEL (carboxyl ester lipase)
- APOC3 (apolipoprotein C3)
- DGAT1 (diacylglycerol O-acyltransferase 1)
- CES1 (carboxylesterase 1)
- CPT1A (carnitine palmitoyltransferase 1A)
- APOA1 (apolipoprotein A1)
- CPT2 (carnitine palmitoyltransferase 2)
- APOB (apolipoprotein B)
- PNPLA4 (patatin like domain 4, phospholipase and triacylglycerol lipase)
- MTTP (microsomal triglyceride transfer protein)
- LIPE (lipase E, hormone sensitive type)
- SLC27A1 (solute carrier family 27 member 1)
- APOA4 (apolipoprotein A4)
- DGAT2 (diacylglycerol O-acyltransferase 2)
- CD36 (CD36 molecule (CD36 blood group))
- P4HB (prolyl 4-hydroxylase subunit beta)
- MOGAT3 (monoacylglycerol O-acyltransferase 3)
- MOGAT1 (monoacylglycerol O-acyltransferase 1)
- LIPA (lipase A, lysosomal acid type)
- MGLL (monoglyceride lipase)
- APOE (apolipoprotein E)
- LPL (lipoprotein lipase)
- APOA5 (apolipoprotein A5)
- PNLIPRP2 (pancreatic lipase related protein 2 (gene/pseudogene))
- PLB1 (phospholipase B1)
- PNLIP (pancreatic lipase)
- CPT1B (carnitine palmitoyltransferase 1B)
- PNLIPRP1 (pancreatic lipase related protein 1)
- LIPG (lipase G, endothelial type)
- LIPF (lipase F, gastric type)
